Thymus-vein Endothelial Cell
Homo sapiens, Enrichr library Tabula Sapiens

Set type: marker genes of a cell type
Resource: https://tabula-sapiens-portal.ds.czbiohub.org/

Genes (100):
ACKR1, ACTG1, ADAMTS1, B2M, CD74, EEF1A1, EIF1, FABP4, FAU, FOS, FTH1, FTL, GAPDH, GSN, H3-3B, HLA-E, HSP90AB1, IFITM3, IGFBP7, ITM2B, MGP, MT-ATP6, MT-CO1, MT-CO2, MT-CO3,
MT-CYB, MT-ND1, MT-ND2, MT-ND3, MT-ND4, MT2A, NACA, NFKBIA, PLVAP, PTMA, RACK1, RPL10A, RPL11, RPL12, RPL13A, RPL14, RPL15, RPL18, RPL18A, RPL19, RPL21, RPL26, RPL28, RPL29, RPL3,
RPL30, RPL32, RPL34, RPL35, RPL35A, RPL36, RPL37, RPL37A, RPL39, RPL41, RPL5, RPL6, RPL7A, RPL8, RPL9, RPLP0, RPLP1, RPLP2, RPS13, RPS14, RPS15, RPS15A, RPS16, RPS18, RPS19,
RPS2, RPS21, RPS23, RPS24, RPS25, RPS27, RPS27A, RPS28, RPS29, RPS3, RPS3A, RPS4X, RPS5, RPS6, RPS7, RPS8, RPS9, SPARCL1, TMSB10, TMSB4X, TPT1, TXNIP, VIM, VWF, ZFP36
